# Thiourea

Organism: Homo sapiens
Source: Harmonizome dataset CTD Gene-Chemical Interactions
Set type: chemical
Association: gene-chemical associations by manual literature curation
Measurement: association by literature curation

The simplest member of the thiourea class, consisting of urea with the oxygen atom substituted by sulfur. (Chemical Entities of Biological Interest Ontology, CHEBI_36946)

Genes (11):
NOS2, FMO2, APP, SLC14A1, HMGCR, SLC14A2, PTGS2, FMO3, IFNG, AQP9, CASP3

Link: http://ctdbase.org/detail.go?type=chem&acc=D013890
